heme catabolic process
Canis lupus familiaris, Gene Ontology annotations

The chemical reactions and pathways resulting in the breakdown of heme, any compound of iron complexed in a porphyrin (tetrapyrrole) ring.

Identifier: GO:0042167
Synonyms: haem catabolic process; haem catabolism; heme breakdown; heme catabolism; heme degradation
Parent terms: is a porphyrin-containing compound catabolic process; is a heme metabolic process; is a pigment catabolic process
Aspect: biological process
Evidence codes: IBA biological aspect of ancestor; IEA electronic annotation

Genes annotated directly (5):
- BLVRB (biliverdin reductase B): involved in, IEA
- ABCC2 (ATP binding cassette subfamily C member 2): involved in, IEA
- HMOX1 (heme oxygenase 1): involved in, IBA; IEA
- BLVRA (biliverdin reductase A): involved in, IEA
- HMOX2 (heme oxygenase 2): involved in, IBA; IEA
